Organism: Dictyostelium discoideum
Source: Gene Ontology annotations
Aspect: biological process
Evidence codes: IBA biological aspect of ancestor; IEA electronic annotation

Genes annotated directly (3):
- spt16 (FACT complex subunit SPT16): involved in, IBA
- spt4 (transcription initiation factor Spt4): involved in, IEA
- spt6 (SH2 domain-containing protein): involved in, IEA

GO term: transcription elongation-coupled chromatin remodeling
A chromatin remodeling process that reestablishes the chromatin structure following the passage of RNA polymerase II during transcription elongation, thus preventing cryptic transcription initiation.
Identifier: GO:0140673
Synonyms: co-transcriptional chromatin reassembly; euchromatin maintenance during transcription elongation; maintenance of chromatin integrity during transcription elongation by RNAPII; maintenance of transcriptionally active chromatin during transcription elongation; transcription elongation coupled chromatin remodeling; transcriptional elongation-coupled chromatin remodeling
Parent terms: is a chromatin remodeling; part of transcription elongation by RNA polymerase II
